Organism: Mus musculus
Source: Mouse Genome Informatics, Mammalian Phenotype annotations of single-gene genotypes

Genes whose perturbation gives this phenotype (42):
- Stk4 (serine/threonine kinase 4): Stk4<tm1.1Kina>/Stk4<tm1.1Kina> PMID:19339990
- Gnai2 (G protein subunit alpha i2): Gnai2<tm1Lbi>/Gnai2<tm1Lbi> PMID:17360531
- Sele (selectin, endothelial cell): Sele<tm1Dmil>/Sele<tm1Dmil> PMID:9789256
- Nos1 (nitric oxide synthase 1, neuronal): Nos1<tm1Plh>/Nos1<tm1Plh> PMID:10362674
- Fyb1 (FYN binding protein 1): Fyb1<tm1Gak>/Fyb1<tm1Gak> PMID:11567141
- Fas (Fas cell surface death receptor): Fas<lpr>/Fas<lpr> PMID:11971023
- Rock1 (Rho-associated coiled-coil containing protein kinase 1): Rock1<tm1Liao>/Rock1<+> PMID:18414683
- Thbd (thrombomodulin): Thbd<tm2.1Emc>/Thbd<tm2.1Emc> PMID:12208873
- Fut7 (fucosyltransferase 7): Fut7<tm1Jbl>/Fut7<tm1Jbl> PMID:8752218
- Cd40lg (CD40 ligand): Cd40lg<tm1Imx>/Y PMID:15795333
- Nos3 (nitric oxide synthase 3, endothelial cell): Nos3<tm1Plh>/Nos3<tm1Plh> PMID:10362674
- Itgal (integrin alpha L): Itgal<tm1Hogg>/Itgal<tm1Hogg> PMID:10224287; Itgal<tm1Bll>/Itgal<tm1Bll> PMID:10528208; Itgal<tm1Bll>/Itgal<tm1Bll> PMID:14634125; 3 more
- Itgb2 (integrin beta 2): Itgb2<tm2Bay>/Itgb2<tm2Bay> PMID:10528208
- Slc35c1 (solute carrier family 35, member C1): Slc35c1<tm1Cknr>/Slc35c1<tm1Cknr> PMID:17276979
- Itgb7 (integrin beta 7): Itgb7<tm1Mshi>/Itgb7<tm1Mshi> PMID:17786243
- Nfe2l2 (nuclear factor, erythroid derived 2, like 2): Nfe2l2<tm1Mym>/Nfe2l2<tm1Mym> PMID:19410644
- Cxcl13 (C-X-C motif chemokine ligand 13): Cxcl13<tm1Mmi>/Cxcl13<tm1Mmi> PMID:12902460
- Ccr5 (C-C motif chemokine receptor 5): Ccr5<tm1Blck>/Ccr5<tm1Blck> PMID:16275892
- Itgam (integrin alpha M): Itgam<tm1Bll>/Itgam<tm1Bll> PMID:14634125; Itgam<tm1Bll>/Itgam<tm1Bll> PMID:10528208; Itgam<tm1Myd>/Itgam<tm1Myd> PMID:8986723
- Cttn (cortactin): Cttn<tm1.2Dvst>/Cttn<tm1.2Dvst> PMID:21788407
- F3 (coagulation factor III, tissue factor): F3<tm1.1Dwr>/F3<tm1.1Dwr> PMID:15215187
- Cd44 (CD44 antigen): Cd44<tm2Kmz>/Cd44<tm2Kmz> PMID:16098130
- Tmem102 (transmembrane protein 102): Tmem102<tm1.1Jyen>/Tmem102<tm1.1Jyen> PMID:23620790
- Itga4 (integrin alpha 4): Itga4<tm1Mshi>/Itga4<tm1Mshi> PMID:18809756
- Glg1 (golgi apparatus protein 1): Glg1<Gt(RST092)Byg>/Glg1<+> PMID:22939356
- Edil3 (EGF-like repeats and discoidin I-like domains 3): Edil3<tm1Tq>/Edil3<tm1Tq> PMID:19008446
- Rap1a (Rap1a member of RAS oncogene family): Rap1a<tm1Tze>/Rap1a<tm1Tze> PMID:16382154
- Ninj1 (ninjurin 1): Ninj1<tm1Gto>/Ninj1<tm1Gto> PMID:24347169
- Vim (vimentin): Vim<tm1Cba>/Vim<tm1Cba> PMID:16429129
- Selplg (selectin, platelet (p-selectin) ligand): Selplg<tm1Rpmc>/Selplg<tm1Rpmc> PMID:11927621
- Chst4 (carbohydrate sulfotransferase 4): Chst4<tm1Sdr>/Chst4<tm1Sdr> PMID:11520459
- Ccr2 (C-C motif chemokine receptor 2): Ccr2<tm1Blck>/Ccr2<tm1Blck> PMID:16275892
- Icam1 (intercellular adhesion molecule 1): Icam1<tm1Alb>/Icam1<tm1Alb> PMID:14634125
- Ccr1 (C-C motif chemokine receptor 1): Ccr1<tm1Gao>/Ccr1<tm1Gao> PMID:16275892
- Rab13 (RAB13, member RAS oncogene family): Rab13<tm1.1Ktg>/Rab13<tm1.1Ktg> PMID:25074980
- Aoc3 (amine oxidase, copper containing 3): Aoc3<tm1Salm>/Aoc3<tm1Salm> PMID:15664163
- Pilra (paired immunoglobin-like type 2 receptor alpha): Pilra<tm1Osb>/Pilra<tm1Osb> PMID:23142774
- Tmem268 (transmembrane protein 268): Tmem268<em1Cheyy>/Tmem268<em1Cheyy> PMID:38730209
- Sell (selectin, lymphocyte): Sell<tm1Pest>/Sell<tm1Pest> PMID:9432977
- Ltb4r1 (leukotriene B4 receptor 1): Ltb4r1<tm1Adl>/Ltb4r1<tm1Adl> PMID:10934232
- Adora2b (adenosine A2b receptor): Adora2b<tm1Kra>/Adora2b<tm1Kra> PMID:16823489
- Capn1 (calpain 1): Capn1<tm1Dgen>/Capn1<tm1Dgen> PMID:21415394

Further genes annotated to more specific terms (12):
F2rl1, St3gal6, Adam17, Arhgap25, Selp, Galnt1, Bmal1, Fut4, Gcnt1, B4gat1, St3gal4, Cd82

Phenotype: abnormal leukocyte adhesion
anomaly in the number of or process by which leukocytes adhere to the luminal aspects of high endothelial venules prior to transmigration out of the vessel
Identifier: MP:0003628
Synonyms: abnormal leucocyte adhesion; abnormal lymphocyte firm adhesion
Parent terms: is a abnormal leukocyte migration
Child terms with annotated genes: abnormal leukocyte tethering or rolling (33)
